# forked DNA-dependent helicase activity

Organism: Homo sapiens
Source: Gene Ontology annotations
Aspect: molecular function
Evidence codes: IDA direct assay

Unwinding a DNA helix containing forked DNA, driven by ATP hydrolysis.

Genes annotated directly (2):
- BLM (BLM RecQ like helicase): enables, IDA PMID:11735402; IDA PMID:25901030
- WRN (WRN RecQ like helicase): enables, IDA PMID:11735402; IDA (part of mismatch repair) PMID:17715146

Identifier: GO:0061749
Parent terms: is a DNA helicase activity
